# endoplasmic reticulum-Golgi intermediate compartment

Organism: Bos taurus
Source: Gene Ontology annotations
Aspect: cellular component
Evidence codes: IBA biological aspect of ancestor; IEA electronic annotation; ISS sequence or structural similarity

A complex system of membrane-bounded compartments located between endoplasmic reticulum (ER) and the Golgi complex, with a distinctive membrane protein composition; involved in ER-to-Golgi and Golgi-to-ER transport.

Genes annotated directly (2):
- TRAPPC2 (trafficking protein particle complex subunit 2): located in, IEA; ISS
- TMED10 (transmembrane p24 trafficking protein 10): is active in, IBA | located in, ISS; IEA

Genes annotated directly: located in, IEA (31):
TMED7, ERGIC1, ANPEP, HSPA5, AZIN2, MPPE1, YIF1B, RAB37, CLN8, YIPF7, PTPN2, SMO, LMAN1L, INPP5B, COPB1, KDELR1, RER1, STK17B, TRIP11, GBF1, LMAN1, LOC614882, SERPINH1, IST1, ECPAS,
RGMB, P4HB, HMGB1, FN1, PROM1, TMED2

Genes annotated directly: is active in, IBA (13):
NUCB1 TMED3 COPG2 TMED4 COPG1 MGAT4A TMED6 E1BE23 ERP44 YIF1A LMAN2L SURF4 G5E666

Genes annotated directly: is active in, IBA | located in, IEA (6):
LRPAP1 MGAT4D SLC35H1 TMED1 TMED5 TMED9

Genes annotated directly: located in, ISS; IEA (7):
- CHP1 (calcineurin like EF-hand protein 1)
- CNIH4 (cornichon family AMPA receptor auxiliary protein 4)
- MYDGF (myeloid derived growth factor)
- RAB6B (RAB6B, member RAS oncogene family)
- SCYL1 (SCY1 like pseudokinase 1)
- STX17 (syntaxin 17)
- VMA22 (vacuolar ATPase assembly factor VMA22)

Further genes annotated to more specific terms (14):
- ASPSCR1 (ASPSCR1 tether for SLC2A4, UBX domain containing)
- ATP6AP1 (ATPase H+ transporting accessory protein 1)
- ERGIC3 (ERGIC and golgi 3)
- LAMP5 (lysosomal associated membrane protein family member 5)
- PLPP3 (phospholipid phosphatase 3)
- SEC22B (SEC22 homolog B, vesicle trafficking protein)
- STING1 (stimulator of interferon response cGAMP interactor 1)
- STX5 (syntaxin 5)
- TM6SF2 (transmembrane 6 superfamily member 2)
- TRAPPC5 (trafficking protein particle complex subunit 5)
- VMA21 (vacuolar ATPase assembly factor VMA21)
- VMP1 (vacuole membrane protein 1)
- WHAMM (WASP homolog associated with actin, golgi membranes and microtubules)
- ZDHHC20 (zinc finger DHHC-type palmitoyltransferase 20)

Identifier: GO:0005793
Synonyms: EGTC; endoplasmic reticulum-Golgi transport container; ER-Golgi intermediate compartment; ER-Golgi transport container; ERGIC; pre-Golgi intermediate compartment
Parent terms: is a intracellular membrane-bounded organelle; part of cytoplasm
Child terms with annotated genes: endoplasmic reticulum-Golgi intermediate compartment membrane (29); TRAPPI protein complex (1)
